Organism: Homo sapiens
Source: Enrichr library GO Biological Process 2026
Set type: genes annotated to a Gene Ontology biological process
Resource: http://www.geneontology.org/

Genes (52):
ADIPOQ, ADPGK, ALDOA, ALDOB, ALDOC, APOD, BRAT1, BRS3, CHST1, CHST15, DCXR, FBN1, FBN2, FBN3, FBP1, FBP2, FPGT, FUCA1, FUCA2, FUOM, G6PD, GAA, GALK1, GALK2, GALM,
GALT, GCK, GDPGP1, GHRL, H6PD, HECTD4, HK1, HK2, HK3, HKDC1, IRS2, KCNJ11, KHK, OAS1, OMA1, PCK1, PDK1, PDK2, PFKFB2, PGM1, PMM1, PMM2, PPARD, SLC35A2, SLC37A4,
SORD, TFAP2B

Gene list: Hexose Metabolic Process (GO:0019318)
